# negative regulation of non-canonical Wnt signaling pathway

Organism: Danio rerio
Source: Gene Ontology annotations
Aspect: biological process
Evidence codes: IBA biological aspect of ancestor; ISS sequence or structural similarity

Any process that stops, prevents, or reduces the frequency, rate or extent of non-canonical Wnt signaling pathway.

Genes annotated directly (2):
- rnf213a (ring finger protein 213a): involved in, IBA
- znrf3 (zinc and ring finger 3): involved in, ISS

Further genes annotated to more specific terms (1):
- rgs3a (regulator of G protein signaling 3a)

Identifier: GO:2000051
Synonyms: negative regulation of beta-catenin-independent Wnt receptor signaling pathway; negative regulation of non-canonical Wnt receptor signaling pathway; negative regulation of non-canonical Wnt receptor signalling pathway; negative regulation of non-canonical Wnt-activated signaling pathway
Parent terms: is a negative regulation of Wnt signaling pathway; is a regulation of non-canonical Wnt signaling pathway
Regulates: negatively regulates non-canonical Wnt signaling pathway
Child terms with annotated genes: negative regulation of Wnt signaling pathway, calcium modulating pathway (1)
